Organism: Rattus norvegicus
Source: TISSUES (Jensen lab), knowledge channel; confidence from 1 to 5
Aspect: BrendaTissueOBO

Genes annotated directly (3):
- Ece1 (endothelin converting enzyme 1): confidence 4, UniProtKB-RC
- Sdc1 (syndecan 1): confidence 4, UniProtKB-RC
- Stab2 (stabilin 2): confidence 4, UniProtKB-RC

Term: endothelial cell
The main type of cell found in the inside lining of blood vessels, lymph vessels, and the heart.
Identifier: BTO:0001176
Parent terms: part of endothelium; part of heart; part of blood vessel endothelium
